# Dengue fever

Organism: Homo sapiens
Source: Enrichr library Rare Diseases GeneRIF Gene Lists
Set type: genes associated with a disease
Resource: https://www.ncbi.nlm.nih.gov/gene/about-generif

Genes (205):
IL10, IL1RN, GZMB, PDIA2, AXL, BCL2, COG1, IL18, ZC3H12A, NEK2, LGALS1, TREM1, MIR223, IL17A, IL33R, SPHK1, IFIT3, CD300A, SOCS1, MIRLET7C, PTPRC, STT3B, NRBP1, CFH, IFITM1,
LGALS9, ANGPT1, IFNB1, BAK1, NUCLEOLIN, CLEC4G, TPSAB1, PRKAA1, TGFB1, IFITM3, GAS6, HSPA9, MAPK14, CIDEB, STAT1, FCGR2B, VEGFA, CLEC4M, HMOX1, EIF2AK2, NEAT1, FCGR2A, CAV1, TLR2, CXCL10,
IFITM2, CASP9, MKI67, RNASEK, CCL2, GBF1, SPHK2, HNRNPC, HSPA5, P2RX7, IL21, SNX5, LILRB1, CMA1, SERPINE1, FLT1, ACTA1, RSAD2, HLA-DRB1, CASP1, FCGR1A, DDX21, TNF, LGALS3BP, HBA2,
GSK3B, ATP2C1, IL2, TRIM25, OAS3, CD27, IFIH1, MICB, IKBKE, CD38, EIF4A1, YWHAE, HMGCR, HAVCR1, TRAF6, IFI27, USP13, MIF, ADAM17, XAF1, RAB18, EXOC1, PECAM1, CCL5, MIR3614,
UBXN1, TNFRSF9, DGCR8, SHFL, CLDN1, MIR122, IL4, MMP3, HBA1, MOV10, EEF1A1, MIR126, MIR378A, DAXX, OAS1, CSK, CTSB, DDX50, TLR6, HNRNPD, CLEC5A, KIR3DL1, VIM, AKT1, TRIM56,
HNRNPK, PPP1CC, HMGB1, ARF6, MIR548G, STMN1, ICAM1, CAPRIN1, CCR1, FASN, MMP9, UBR4, PML, MIR21, IL1B, IL33, SDC1, CCR5, SOCS3, DICER1, STING1, RETREG1, PLCE1, CXCR3, PRKG1,
IL6, NFKB1, ENO1, MRC1, CGAS, IFNA1, MIR146A, DDX3X, FGA, OAS2, MYD88, CXCL11, DNM1L, ADAR, RIGI, CRP, SCAP, TAOK1, SYK, MAPK1, G3BP2, MAVS, ANGPT2, CCL3, STAT2,
KDR, NFE2L2, CD209, MTOR, G3BP1, CASP3, PPP1CA, DROSHA, TLR4, SQSTM1, RPL18, PIK3CA, HGF, MAPK3, MIR150, DLL4, MMP2, CSF2, APOE, ADIPOQ, DDX6, LSM1, MBL2, ABCF1, F3,
HLA-A, THBD, DLL1, ADAP2, VDAC1
